vegetative growth: normal (lithium chloride)
Saccharomyces cerevisiae S288C, Saccharomyces Genome Database phenotype annotations

Parent terms: is a vegetative growth: normal

Genes whose perturbation gives this phenotype (2):
- TOK1 (Tok1p): null, classical genetics, SDAP agar supplemented with KCl (100 mM) PMID:12535075
- TRK2 (Trk2p): null, classical genetics, SDAP agar supplemented with KCl (100 mM) PMID:12535075
